Organism: Saccharomyces cerevisiae
Source: YeastEnrichr library GO Molecular Function 2018
Set type: genes annotated to a Gene Ontology molecular function

Genes (26):
- ADF1 (Adf1p)
- ARG80 (Arg80p)
- BDF1 (chromatin-binding protein BDF1)
- BDF2 (Bdf2p)
- BRE2 (Bre2p)
- BUR6 (negative cofactor 2 transcription regulator complex subunit BUR6)
- CAM1 (translation elongation factor EF1B gamma)
- CHD1 (chromatin-remodeling ATPase CHD1)
- CTK1 (cyclin-dependent serine/threonine protein kinase CTK1)
- DST1 (transcription elongation factor DST1)
- FKH2 (forkhead family transcription factor FKH2)
- ISW1 (chromatin-remodeling ATPase ISW1)
- MCM1 (transcription factor MCM1)
- NCB2 (negative cofactor 2 transcription regulator complex subunit NCB2)
- PAH1 (phosphatidate phosphatase PAH1)
- RRN6 (Rrn6p)
- RSC9 (Rsc9p)
- SGV1 (cyclin-dependent serine/threonine protein kinase SGV1)
- SPT15 (TATA-binding protein)
- SWI1 (Swi1p)
- SWI5 (DNA-binding transcription factor SWI5)
- TAF2 (transcription initiation factor TFIID subunit TAF2)
- TAF7 (TATA-binding protein-associated factor TAF7)
- TAF9 (chromatin modification protein)
- TEC1 (Tec1p)
- ZNF1 (DNA-binding domain containing protein)

Set: transcription regulatory region DNA binding (GO:0044212)
